Urinalysis
Homo sapiens, Enrichr library PhenGenI Association 2021

Set type: genes mapped to variants associated with a trait
Resource: https://www.ncbi.nlm.nih.gov/gap/phegeni

Genes (64):
- FOCAD (focadhesin)
- RNY1P8 (RNY1 pseudogene 8)
- PLD5 (phospholipase D family member 5)
- STXBP6 (syntaxin binding protein 6)
- PTPRK (protein tyrosine phosphatase receptor type K)
- SAMSN1 (SAM domain, SH3 domain and nuclear localization signals 1)
- OR14L1 (olfactory receptor family 14 subfamily L member 1)
- ARHGAP24 (Rho GTPase activating protein 24)
- ARSJ (arylsulfatase family member J)
- LINC00494 (long independently transcribed non-coding RNA 494)
- PER3P1 (PER3 pseudogene 1)
- BTF3P2 (BTF3 pseudogene 2)
- HSPA8P8 (heat shock protein family A (Hsp70) member 8 pseudogene 8)
- LINC02694 (long independently transcribed non-coding RNA 2694)
- UGT8 (UDP glycosyltransferase 8)
- LINC02915 (long independently transcribed non-coding RNA 2915)
- LOC100129620
- GLUD2 (glutamate dehydrogenase 2)
- RPL7P20 (ribosomal protein L7 pseudogene 20)
- TRI-AAT12-1 (tRNA-Ile (anticodon AAT) 12-1)
- RPL36P1 (ribosomal protein L36 pseudogene 1)
- RPLP0P9 (ribosomal protein lateral stalk subunit P0 pseudogene 9)
- FER (FER tyrosine kinase)
- LIG4 (DNA ligase 4)
- GMDS-DT (GMDS divergent transcript)
- MIR30A (microRNA 30a)
- PIEZO2 (piezo type mechanosensitive ion channel component 2)
- FAM234B (family with sequence similarity 234 member B)
- PRKG1 (protein kinase cGMP-dependent 1)
- HAVCR1P2 (hepatitis A virus cellular receptor 1 pseudogene 2)
- BPHL (biphenyl hydrolase like)
- PWRN2 (Prader-Willi region non-protein coding RNA 2)
- FOXG1 (forkhead box G1)
- LINC01350 (long independently transcribed non-coding RNA 1350)
- ADRB2 (adrenoceptor beta 2)
- GZMB (granzyme B)
- GRXCR1 (glutaredoxin and cysteine rich domain containing 1)
- NDN (necdin, MAGE family member)
- HSPA8P1 (heat shock protein family A (Hsp70) member 8 pseudogene 1)
- MIR8079 (microRNA 8079)
- DLGAP1 (DLG associated protein 1)
- SERP2 (stress associated endoplasmic reticulum protein family member 2)
- MAPRE1P2 (MAPRE1 pseudogene 2)
- MYO5A (myosin VA)
- TRDMT1 (tRNA aspartic acid methyltransferase 1)
- LINC01020 (long independently transcribed non-coding RNA 1020)
- HTR4 (5-hydroxytryptamine receptor 4)
- PNLIPRP3 (pancreatic lipase related protein 3)
- IRX1 (iroquois homeobox 1)
- OR3D1P (olfactory receptor family 3 subfamily D member 1 pseudogene)
- RPS7P7 (ribosomal protein S7 pseudogene 7)
- MARK2P12 (MARK2 pseudogene 12)
- TRAM1L1 (translocation associated membrane protein 1 like 1)
- MIR30C2 (microRNA 30c-2)
- LRP8 (LDL receptor related protein 8)
- GRIK2 (glutamate ionotropic receptor kainate type subunit 2)
- PCDH7 (protocadherin 7)
- CHD7 (chromodomain helicase DNA binding protein 7)
- RNA5SP486 (RNA, 5S ribosomal pseudogene 486)
- NASPP1 (nuclear autoantigenic sperm protein pseudogene 1)
- RPL7AP48 (ribosomal protein L7a pseudogene 48)
- MACROD2 (mono-ADP ribosylhydrolase 2)
- ANK2 (ankyrin 2)
- HMGN2P6 (high mobility group nucleosomal binding domain 2 pseudogene 6)
